# ZNF853 (zinc finger protein 853)

Organism: Homo sapiens
Source: ChEA3 tissue library, breast
Content: genes co-expressed with the factor in samples of this tissue

Co-expressed genes (300):
ADGRA2, ZDHHC1, LMOD1, LTBP3, CBX7, CX3CL1, DCHS1, ZNF423, RERE, FCGRT, MYH11, SELENON, WDTC1, ADD1, ARHGEF40, LAMB2, CIC, ACTA2, NUCB1, HDAC5, SKI, AQP1, WDR81, LTBP4, SUN2,
APBB1, SCAP, HSPA12B, AL513122.2, GPRC5B, RASIP1, NCOR2, ARHGEF17, NOTCH3, PRX, PNMA8B, SORBS3, TLE2, RP11-958N24.1, ZNF358, PDGFRB, VWF, PLXND1, RAB3IL1, ARHGEF25, CDH5, TNXB, LIMS2, RASL12, CGNL1,
PLVAP, SPARCL1, SALL2, SPRY1, USP19, ARID5A, PALM, ENG, HS6ST1, NDRG2, CTSF, ADRA2A, HSPG2, SERPING1, SLC22A17, VPS51, TNS2, EMILIN1, TNS1, ANGPTL2, EFS, OLFML1, EGR1, ADAMTS5, PLEKHA4,
GIMAP6, ZBTB4, ZNF865, MFAP4, SYNPO, CNN1, ZSCAN18, ISLR, ECE1, DGCR2, ZBTB47, CLEC14A, STAT5A, CYGB, SMO, PDZRN3, SEMA3G, LRP3, CD34, HDAC7, ZC3H7B, TCN2, AC255361.1, IRF2BP1, COL18A1,
SLIT3, TBKBP1, RAI2, RAPGEF1, H6PD, ACVRL1, COL15A1, ARHGEF10L, ZFTA, INTS1, C1R, MED16, NISCH, LRP1, MRGPRF, HIC1, IGF2, A2M, PLEKHM2, TIE1, KDR, CASKIN2, PIP5K1C, CTDSP1, DLL4,
ARHGEF15, BTBD2, TAB1, CYYR1, C17orf107, LTBP2, CD93, SYNM, NACAD, TEF, RAMP2, PALD1, CDC42EP4, C1QTNF1, MAP1S, POLRMT, CCDC97, AHDC1, FES, C1orf115, RAB11B, FZD7, SCRN2, NFIC, NES,
TNRC18, SHC2, TRABD2B, ADGRL4, SIX5, RUSF1, EGR2, MOCS1, ISM1, ITGA9, TGFBR3, SCN4B, DIPK2B, AL049829.1, TGFB1I1, FMO2, ID4, FBLN2, TMEM204, TMEM129, SMOC2, ZBED1, COL6A2, NOTCH4, PODN,
ATN1, LZTS2, PLEKHH3, CRTC3, MYL9, KANK3, GALNT16, CPXM2, MXRA8, MIDN, BBS1, TNN, FXYD6, SHROOM3, SOX17, OBSL1, ENTREP1, ADAM33, GJA4, FBXW4, TMEM8B, STAC2, KIT, DENND2B, GNG7,
DAB2IP, ZER1, GLIS2, ABL1, EFEMP2, NOS3, TEK, PSKH1, MYLK, COL4A2, SSPN, ZYX, SYNGR1, CLDN5, RALGDS, PPP1R12B, PTPRB, HOXD9, NFATC4, WFS1, COL6A1, SLC12A7, DEPP1, GSN, WDR24,
C1RL, FCGBP, ADCY4, GHDC, ITPKB, PLD3, LRP5, GIMAP8, RBPMS, ARHGAP1, PDK2, PDGFD, PCDH12, TESK1, CD248, PKD1P1, TPPP, BOC, FLT4, SRF, RNPEPL1, JUN, MEOX1, CDC42EP1, EFHD1,
ACE, PRRX2, TMCO4, KISS1R, SNTA1, PECAM1, LRIG1, SH2D3C, MCF2L, PER2, SOX18, CADM4, SCARA5, TRIM8, PRR12, FZD1, PDE2A, SOX10, TSPAN9, LDB2, TBX15, AOC3, DCN, PCIF1, FAM234A,
NUMA1, TAGLN, RASA4B, SLC38A10, HLF, ACADS, LYNX1, CXCL12, NTN4, PKD1, EML3, EZH1, SPON1, EGFL7, AEBP1, SERPINF1, PNPLA2, BCAM, CAMTA2, SP2, ZCCHC24, GNA11, MGAT3, GAA, NPR1
